GO term: carnitine biosynthetic process
Species: Candidozyma auris
Database: Gene Ontology annotations
Description: The chemical reactions and pathways resulting in the formation of carnitine (hydroxy-trimethyl aminobutyric acid), a compound that participates in the transfer of acyl groups across the inner mitochondrial membrane.
Identifier: GO:0045329
Synonyms: carnitine anabolism; carnitine biosynthesis; carnitine formation; carnitine synthesis; vitamin Bt biosynthesis; vitamin Bt biosynthetic process
Parent terms: is a amino-acid betaine biosynthetic process; is a carnitine metabolic process
Aspect: biological process
Evidence codes: IEA electronic annotation

Genes annotated directly (2):
- B9J08_000813: acts upstream of or within, IEA
- CJI97_000814: acts upstream of or within, IEA
